WNT3
Homo sapiens, Harmonizome dataset Pathway Commons Protein-Protein Interactions

wingless-type MMTV integration site family, member 3. The WNT gene family consists of structurally related genes which encode secreted signaling proteins. These proteins have been implicated in oncogenesis and in several developmental processes, including regulation of cell fate and patterning during embryogenesis. This gene is a member of the WNT gene family. It encodes a protein which shows 98% amino acid identity to mouse Wnt3 protein, and 84% to human WNT3A protein, another WNT gene product. The mouse studies show the requirement of Wnt3 in primary axis formation in the mouse. Studies of the gene expression suggest that this gene may play a key role in some cases of human breast, rectal, lung, and gastric cancer through activation of the WNT-beta-catenin-TCF signaling pathway. This gene is clustered with WNT15, another family member, in the chromosome 17q21 region. [provided by RefSeq, Jul 2008] (NCBI Entrez Gene Database, 7473)

Link: http://www.ncbi.nlm.nih.gov/gene/7473
Set type: interacting protein
Association: protein-protein associations from low-throughput or high-throughput protein-protein interaction data
Measurement: association by data aggregation

Genes (36):
- SFRP2 (secreted frizzled related protein 2)
- GNG7 (G protein subunit gamma 7)
- GNA14 (G protein subunit alpha 14)
- SAG (S-antigen visual arrestin)
- DVL2 (dishevelled segment polarity protein 2)
- SFRP4 (secreted frizzled related protein 4)
- GNG2 (G protein subunit gamma 2)
- DACT1 (dishevelled binding antagonist of beta catenin 1)
- GNB2 (G protein subunit beta 2)
- GNB1 (G protein subunit beta 1)
- SFRP1 (secreted frizzled related protein 1)
- DVL3 (dishevelled segment polarity protein 3)
- GNB3 (G protein subunit beta 3)
- FRZB (frizzled related protein)
- GNG3 (G protein subunit gamma 3)
- GNA15 (G protein subunit alpha 15)
- GNG10 (G protein subunit gamma 10)
- GNG12 (G protein subunit gamma 12)
- CTNNB1 (catenin beta 1)
- DVL1 (dishevelled segment polarity protein 1)
- GNAQ (G protein subunit alpha q)
- TMED5 (transmembrane p24 trafficking protein 5)
- PORCN (porcupine O-acyltransferase)
- CER1 (cerberus 1, DAN family BMP antagonist)
- GNG4 (G protein subunit gamma 4)
- GNG8 (G protein subunit gamma 8)
- ARRB1 (arrestin beta 1)
- GNA11 (G protein subunit alpha 11)
- ARR3 (arrestin 3)
- GNB4 (G protein subunit beta 4)
- GNG5 (G protein subunit gamma 5)
- GNG13 (G protein subunit gamma 13)
- FZD7 (frizzled class receptor 7)
- ARRB2 (arrestin beta 2)
- FZD1 (frizzled class receptor 1)
- SFRP5 (secreted frizzled related protein 5)
